chromosome
Schizosaccharomyces pombe, Gene Ontology annotations

A structure composed of a very long molecule of DNA and associated proteins (e.g. histones) that carries hereditary information.

Identifier: GO:0005694
Parent terms: is a intracellular membraneless organelle
Child terms with annotated genes: nuclear chromosome (160); mitochondrial chromosome (9); chromatin (437); condensed chromosome (112); condensin complex (5); origin recognition complex (6); replication fork (63); cohesin complex (7); Rad17 RFC-like complex (5); Ctf18 RFC-like complex (7); Elg1 RFC-like complex (5); RecQ family helicase-topoisomerase III complex (3); Lsd1/2 complex (4); site of DNA damage (63); chromosomal region (224)
Aspect: cellular component
Further genes annotated only to more specific terms: 528
Evidence codes: EXP inferred from experiment; IBA biological aspect of ancestor; IDA direct assay; IEA electronic annotation; ISO sequence orthology; ISS sequence or structural similarity

Genes annotated directly (39):
- abo1 (ATPase histone chaperone Abo1): located in, EXP PMID:26582768; IEA
- brc1 (BRCT domain protein Brc1): located in, EXP PMID:20661445; EXP PMID:23358415; IEA
- clr4 (histone lysine H3-K9 methyltransferase (Suv39) Clr4): located in, EXP PMID:18345014; IEA
- ctp1 (CtIP family endonuclease): located in, EXP PMID:19804755; IEA
- cul4 (CLRC complex subunit, cullin 4): located in, EXP PMID:18345014; IEA
- dri1 (RNA-binding protein involved in heterochromatin assembly Dri1): located in, EXP PMID:33693625; IEA
- fft2 (protein Fft2): located in, EXP PMID:26902262; EXP PMID:28218250; IEA
- fft3 (protein Fft3): located in, EXP PMID:21437270; EXP PMID:26902262; EXP PMID:28218250; EXP PMID:31575705; 1 more
- grc3 (polynucleotide kinase Grc3): located in, EXP PMID:10759889; IEA
- hop1 (synaptonemal complex-associated protein hop1): located in, EXP PMID:15226405; EXP PMID:16532353; EXP PMID:31665745; IEA
- hrp1 (CENP-A chaperone, CHD family Hrp1): located in, EXP PMID:17510629; IEA
- hrp3 (CHD family chromatin remodeller Hrp3): located in, EXP PMID:17510629; IEA
- mdb1 (BRCT domain protein Mdb1): located in, EXP PMID:24806815; EXP PMID:26160178; IEA
- meu32 (protein meu32): is active in, ISO
- mre11 (Mre11 nuclease): located in, EXP PMID:23080121; IEA
- mst1 (histone acetyltransferase, KAT5 family Mst1): located in, EXP PMID:20299449; EXP PMID:33723569; IEA
- mug135 (protein mug135): located in, EXP PMID:39485795; IEA
- mug20 (protein mug20): located in, EXP PMID:23395004; IEA
- nap1 (histone H2A-H2B chaperone Nap1): located in, EXP PMID:17510629; IEA
- nbs1 (Mre11 complex BRCT domain subunit Nbs1): located in, EXP PMID:19804755; IEA
- nse5 (Smc5-6 complex non-SMC subunit Nse5): located in, EXP PMID:16478984; IEA
- nse6 (Smc5-6 complex non-SMC subunit Nse6): located in, EXP PMID:16478984; IEA
- orc1 (origin recognition complex subunit Orc1): located in, EXP PMID:15314153; IEA
- orc2 (origin recognition complex subunit Orc2): located in, EXP PMID:15314153; IEA
- pht1 (histone H2A.Z-like protein Pht1): located in, EXP PMID:17947424; EXP PMID:19910462; IEA
- psm1 (cohesin subunit Psm1): located in, IDA PMID:11069892; IEA
- psm3 (cohesin subunit Psm3): located in, IDA PMID:11069892; IEA
- rad50 (DNA repair protein Rad50): located in, EXP PMID:12944482; IEA
- raf1 (CLRC ubiquitin ligase complex WD repeat subunit Raf1/Dos1): located in, EXP PMID:18345014; IEA
- raf2 (CLRC ubiquitin ligase complex subunit Raf2): located in, EXP PMID:16040243; EXP PMID:18345014; IEA
- rec10 (meiotic recombination protein Rec10): located in, EXP PMID:31665745; IEA
- rec15 (meiotic recombination protein Rec15): located in, EXP PMID:31665745; IEA
- rec25 (meiotic recombination protein Rec25): located in, EXP PMID:23395004; IEA
- rec27 (meiotic recombination protein Rec27): located in, EXP PMID:23395004; IEA
- rec8 (meiotic cohesin complex kleisin subunit Rec8): located in, EXP PMID:31665745; IEA
- rik1 (CLRC ubiquitin ligase complex WD repeat protein Rik1): located in, EXP PMID:18345014; IEA
- spb70 (DNA-directed DNA polymerase alpha subunit Spb70): located in, EXP PMID:15314153; IEA
- spp2 (DNA primase large subunit Spp2): located in, EXP PMID:15314153; IEA
- swi6 (heterochromatin (HP1) family chromodomain protein Swi6): located in, EXP PMID:18761674; IEA

Genes annotated directly: located in, IEA (45):
- hrk1 (haspin-like kinase Hrk1)
- mcl1 (DNA polymerase alpha accessory factor Mcl1)
- set9 (histone lysine H4-K20 methyltransferase Set9)
- crb3 (rixosome complex WD repeat subunit Crb3)
- cnd1 (condensin complex non-SMC subunit Cnd1)
- hht3 (histone H3 h3.3)
- mis15 (kinetochore protein Mis15)
- hhf2 (histone H4 h4.2)
- ash2 (Set1C complex and Lid2 complex subunit Ash2-trithorax family)
- htb1 (histone H2B Htb1)
- las1 (rixosome complex/ Las1 complex endonuclease Las1)
- dmc1 (RecA family recombinase DMC1)
- cnd3 (condensin complex non-SMC subunit Cnd3)
- top1 (DNA topoisomerase I)
- hht1 (histone H3 h3.1)
- swc4 (Swr1 complex/NuA4 histone acetyltransferase complex subunit Swc4)
- hht2 (histone H3 h3.2)
- set2 (histone lysine H3-K36 methyltransferase Set2)
- hus5 (small ubiquitin-like modifier-conjugating enzyme Hus5)
- SPOM_SPCC18.03 (shuttle craft like transcriptional regulator)
- rec12 (DNA topoisomerase type II (DSB-forming) Rec12/Spo11)
- mis4 (adherin Mis4)
- hhf3 (histone H4 h4.3)
- cdc48 (AAA family ATPase CDC48)
- hta2 (histone H2A beta)
- nse4 (non-structural maintenance of chromosome element 4)
- hhf1 (histone H4 h4.1)
- rad51 (RecA family recombinase RAD51)
- cnp20 (centromere receptor protein cnp20)
- smc5 (Smc5-6 complex SMC P-loop ATPase subunit Smc5)
- wpl1 (WAPL family protein)
- hta1 (histone H2A alpha)
- cut3 (condensin complex SMC subunit Smc4)
- smc6 (Smc5-6 complex SMC P-loop ATPase subunit Smc6)
- dpb2 (DNA polymerase epsilon catalytic subunit B Dpb2)
- psc3 (mitotic cohesin complex non-SMC subunit Psc3)
- spp1 (DNA primase catalytic subunit Spp1)
- SPOM_SPCC737.07C (DNA polymerase alpha-associated DNA helicase A)
- cnd2 (condensin complex non-SMC subunit Cnd2)
- pli1 (SUMO E3 ligase Pli1)
- rec11 (meiotic cohesin complex STAG protein Rec11)
- spt6 (transcription elongation factor Spt6)
- sap1 (switch-activating protein Sap1)
- set1 (histone H3-K4 methyltransferase Set1)
- cut14 (condensin complex SMC subunit Smc2)

Genes annotated directly: located in, ISS; IEA (6):
nhp6, pob3, spt16, nap2, fft1, set5

Genes annotated directly: is active in, IBA (6):
- top2 (DNA topoisomerase II)
- tlh2 (RecQ type DNA helicase Tlh1)
- tlh1 (RecQ type DNA helicase)
- rqh1 (RecQ type DNA helicase Rqh1)
- tel1 (ATM checkpoint kinase)
- rad3 (ATR checkpoint kinase Rad3)
